# NADP binding

Organism: Schizosaccharomyces pombe
Source: Gene Ontology annotations
Aspect: molecular function
Evidence codes: IBA biological aspect of ancestor; IDA direct assay; IEA electronic annotation; ISS sequence or structural similarity; TAS traceable author statement

Binding to nicotinamide-adenine dinucleotide phosphate, a coenzyme involved in many redox and biosynthetic reactions; binding may be to either the oxidized form, NADP+, or the reduced form, NADPH.

Genes annotated directly (6):
- tah18 (NADPH-dependent diflavin oxidoreductase Tah18): enables, ISS; IEA
- erg24 (C-14 sterol reductase Erg24): enables, ISS
- sib2 (ornithine N5 monooxygenase): enables, TAS PMID:15689108
- dfr1 (dihydrofolate reductase/ lysophospholipase fusion protein Dfr1): enables, IEA; IBA
- gnd1 (phosphogluconate dehydrogenase): enables, IDA PMID:10099784; IEA; IBA
- pan5 (2-dehydropantoate 2-reductase): enables, IBA

Genes annotated directly: enables, IEA (13):
ccr1, zwf1, SPOM_SPAC3C7.13C, gcd1, SPOM_SPBC23G7.10C, tyr1, pro1, hom6, fmo1, hom2, tdh1, gpd3, pgr1

Further genes annotated to more specific terms (2):
- arg11 (N-acetyl-gamma-glutamyl-phosphate reductase/acetylglutamate kinase)
- SPOM_SPCC1450.15 (pig-F/3-ketosphinganine reductase fusion protein)

Identifier: GO:0050661
Synonyms: nicotinamide adenine dinucleotide phosphate binding
Parent terms: is a adenyl nucleotide binding
Child terms with annotated genes: NADP+ binding (1); NADPH binding (1)
